# PMC2813300-pone.0008960.s011.xls-SOX2 Squamous signature-Gene Symbol SOX2

Organism: Homo sapiens
Source: Enrichr library Rummagene transcription factors
Set type: gene sets mined from supplementary tables of open-access papers
Resource: https://rummagene.com/

Genes (822):
STK32A, PTX3, AGAP3, UQCC1, CLN8, SLC7A5, HHAT, TEX55, GPR39, KCNMA1, SOD2, CEACAM7, MCPH1, PELO, GATA6, ELAVL2, CPEB4, GBP3, NDRG1, NAA16, NUP210, HMGCS1, SLC1A3, ID4, LBH,
CEP128, LRRC2, SHFL, STIMATE, PTPRG, SULT4A1, PRSS3P2, HES1, PLPP2, RFLNB, RCBTB2, CD7, PSG1, FEZ1, BMPR2, ZNF595, ITPKB, SLX4IP, KIR3DP1, OAS2, REEP1, MGLL, RSAD2, ZBTB11, PPM1A,
OAS1, ZNF728, CXCL6, KIR2DL5B, ICAM5, CADPS2, NEO1, PARP14, TDRP, PAPPA, OAS3, KCTD12, LRRC7, CLU, AKR1C4, KIR2DL1, COL15A1, HOOK3, NBEA, MAST4, CEACAM6, CSF2, ENTPD6, SPOCK1, TRAPPC13,
P4HA1, ANKRD29, VNN1, QPCT, IL6, CLTB, KIR3DL2, GLIPR1, DDO, PSAT1, EGF, CCL5, MEGF6, MAN1A1, SCD, NREP, KRT17, XAF1, ZNF732, PPP2R2B, DOCK9, TNFAIP2, CPT1C, GGTLC1, LY75,
ATP11B, DRC11, DACT1, SHISA2, SENP8, JSRP1, CREBRF, LRRC41, KIR2DS4, BTRC, IGFBP5, TBC1D20, SPAG4, PAG1, PRSS1, ZNF726, NEGR1, GATA3, PPP1R3B, ACSL1, IL1B, LOX, MLF1, CPLANE1, AVL9,
ZC3H18, ARHGEF26, SLC3A1, COL12A1, UST, L3MBTL1, GBP2, FAM13A, PCLO, IFIT2, KLF4, SYN2, SULF1, CASP5, PBLD, CYP51A1, BTN2A1, IFITM3, SQLE, ELF3, KIR2DS5, HEMK2, HACD2, MX1, CRYAB,
BAG1, ZYG11B, MERTK, GPLD1, GAD1, FN1, LYPD1, SIX2, KRTAP1-1, NID2, IFIT3, LYPD6, MX2, CLDN7, ESYT2, FRMD4A, ZNF709, GSTM4, PPFIA4, HOXC9, NKX3-1, TRMT10A, LACC1, SLC7A11, MAML2,
PGAP4, IFI27, PSG6, UCKL1, RIGI, EPB41L4B, CCL20, DMC1, SLC26A9, NFATC4, CXCL3, MITF, FZD7, AMPD3, AKR1C3, KRTAP1-5, ATP11A, MBNL2, MARK3, SLC2A3, CMTM1, COL1A1, ZFX, EDIL3, PSG3,
CDX4, GALNT5, NIBAN1, TADA2A, TNFRSF9, SH3GL3, CAMK2D, PHLDA1, GPR158, INO80D, KDM1B, USP18, CEL, THNSL1, ABAT, SGCB, KIFC2, HLA-DOA, EGR3, TNFAIP3, MAN1A2, ELFN1, ROR2, ZNF777, FOXG1,
MPPE1, SMYD2, GLS, SLC35A2, GTPBP6, CD47, DNER, IKZF4, SC5D, IFITM2, IRF7, COX11, PABIR1, GATB, SDHAF4, CCDC69, KIR3DS1, MIER3, NUDT12, BGN, SPINT2, INSYN1, SYTL2, TCF4, SLC9A3,
STRN, RGS17, FAT3, DCP2, PDE1C, SLC25A37, NIT1, SPRYD7, CALD1, MYCLP1, C1S, TAMM41, DPP4, DHX35, LSS, ZNF708, GGTLC3, IBA57, ZNF585B, PRSS3, IFI44, SLC39A9, SMDT1, TAF6L, RHOJ,
MFAP5, PIGM, GCNT2, SAXO1, ANKH, DMAC2L, DUSP4, SLC35G2, ELOVL6, UROD, CFLAR, RPL27A, TPD52, PLPP4, DHRS2, NDUFA2, FOSL1, PIEZO2, MYCL, ALDH1A2, TGM2, ABCA1, ADGRG2, LRRC34, KIR2DP1,
MAP2K2, ECM2, GGTLC2, CMBL, TLR4, FER, PPM1F, KIR2DL5A, TNFSF14, ADAMTS3, P3H2, TCP11L1, CRH, MANEAL, PROS1, GALNT14, VTI1A, ZNF490, CBLB, MAGEH1, CDKL2, CRLS1, CASP4, ZNF18, ELOVL7,
GPC2, SLC16A14, CBX5, SLIT2, CDO1, MVK, GGT1, RDX, ODF2L, TSC22D1, CCDC88C, SCIN, ZSCAN2, PIH1D2, CRYBA4, GALNT1, ZFP82, CD59, RBL1, FRAT1, DHCR7, GGT2P, ZFP36L2, ACSL5, FGFBP3,
GSTT1, EDN1, CCN2, COL6A3, ZNF716, GNAL, VGLL3, UPK1B, BMPER, SBF2, RARB, UBL3, ENO2, NRXN3, STK17B, HDAC2, NES, ELOVL2, GLIPR2, SLC2A10, NRG1, FCF1, NR3C2, HENMT1, GPR68,
AKIRIN2, TMEM117, ERBB4, F2RL1, TMEM64, DUSP9, TGFBR3, PCYT1A, PBX1, NHLRC3, EVI2B, IFI27L1, COL3A1, ALDH6A1, ADAMTSL3, PSTK, SYNJ1, MCTP2, KPTN, KIR3DL1, ARSB, USP41P, LRRFIP1, JPH3, INO80C,
RARRES1, HLF, WNT3, ZBTB3, PSG8, NEMP2, CCNL1, CGNL1, ACVR2A, CLDN1, TMTC1, C3, SYT17, PDZK1, ARHGEF7, GLYR1, HERC6, IDS, METTL3, PSG4, TGFBR1, OPN5, DOCK1, SEMA4B, TRIM36,
FGFBP1, PTPRF, TSPAN13, RCSD1, PLEKHA2, CYTH3, CXADR, TXK, BCL2L13, TXNIP, SDSL, NUCKS1, CTSS, TPBG, C5, ACTG2, HELZ2, GSTO2, CCDC117, TAGLN, TMEM38B, BCAT1, PSG7, CFAP300, PDZK1P1,
SERPINB5, SCAMP4, BEX4, CYP2E1, HK2, IFI44L, CD55, PRUNE1, PDGFA, BTBD9, FOXK1, APOOL, PRRT1, BTN2A2, KIR2DL2, DOCK5, HIPK3, CD40, TEX10, ZDHHC20, SETD3, FYN, RAP2B, CLMN, RASEF,
CDH10, FAR2, ACY1, DNAJB5, TPGS1, ZNF117, STK4, KMT2A, GRAMD1C, PDK1, MAP9, AP1M2, SLFN5, NCS1, TRIM66, CTDSPL2, ARAF, RCAN3, NOD2, CPA3, PDE10A, CEACAM5, FOXO1, PTGIS, IRAG1,
NHLRC2, GTPBP1, INHBA, ABRAXAS1, COG3, HEATR5A, SLC12A2, TNNC1, MME, GPC4, HOXB7, SLC8A1, STING1, PTHLH, WNT8B, ZNF90, MRPL30, NCAM1, MGST1, LY6G5C, ALDH7A1, NEDD4L, DNAJA4, VIPR1, DNAH5,
KIR2DS1, ULK4, TFPI2, PLEKHA7, ARX, RBM33, LPCAT4, PPP3CC, BNIP3, IFNLR1, SLC25A15, IFI27L2, IFITM1, TBC1D22B, CFI, TNFSF10, AVEN, MPP7, AKAP5, ADAM19, APOL6, BHLHE40, SCARF1, WNT5A, MXD1,
TGFB1, IFIH1, SGK1, COL6A1, FANCC, SETMAR, AOX1, PRSS2, LMO7, KIR2DL4, ISG15, ITGA4, CD24, HIC1, CADM3, PNISR, TNFRSF21, SERPINA1, CEACAM1, MECOM, CEP89, BMP5, CAVIN2, INSIG1, GSAP,
ITGA6, OGFRL1, SAMD9L, PYROXD2, LEPR, ARMCX4, FRY, DPYSL3, NMNAT2, TRIM6, ICAM1, RHEBL1, UCP2, CD27, SUPT6H, RPP30, NAV3, MAP1LC3A, STAMBPL1, VEPH1, GAREM2, MAP3K2, SLC6A6, FOXN3, LPAR1,
ASNS, CDCP1, ZNF585A, HECTD2, NPHP4, SLC25A27, CTSO, EPDR1, ROR1, CXCL5, PPFIBP1, KIR2DL3, CFAP58, ZEB1, EXOG, ITGBL1, CLMP, KIR2DS2, TMEM17, STARD9, GAS1, SRGN, BMP1, ARHGAP31, ZIC2,
ZNF583, CGN, MELTF, EFNB2, FGF5, CXCL1, LRRC15, POLH, NOVA1, PNMA2, FGF18, NFKBIZ, COL8A1, ZBTB10, EWSR1, GGT3P, IFIT1B, MEX3B, ABLIM3, COL13A1, SMARCD3, PSG9, TFAP2C, KCNE1, RANBP17,
SKIC3, KRTAP1-4, EFNA5, TMEM107, BTN2A3P, MDFIC, INTS4, ABCA8, DDX60, KCND3, BDKRB1, AKR1C1, GREM1, NR2F1, ZNF718, CHST11, CYP39A1, C1RL, CARD11, SLC35D1, CMPK2, MEAK7, PBRM1, KCNQ1, G0S2,
FAM13C, GCA, ENPP2, PLEKHS1, ERBB2, HOOK2, NTRK2, LY75-CD302, SCG2, ANPEP, CXCL2, F3, ITGB8, FBN2, LAMB3, FHL1, PMS1, RIMKLB, GLRB, ADCY1, ENTPD2, BIRC3, SCN8A, GDF5, BST2,
BTG3, ASXL2, WASF3, BIN1, ANTXR2, TAB3, PLPP3, ANKS6, SLC2A14, CD200, LANCL2, CCDC3, KIR3DL3, CPE, DST, TENT5A, MTMR1, CALB2, BDNF, ERMP1, NFYC, FUCA1, ITGB1, WWC1, ADTRP,
GRIPAP1, KIR2DS3, CCSAP, NFE2L3, NF2, KLF2, GNA13, KHSRP, IL15RA, RAB30, CCDC8, VCAN, PLCL2, INPP5F, SMARCD1, NSUN4, PGM2L1, RIPK4, PLSCR1, TMEM38A, ELOVL5, REPS2, RUFY2, RIPOR2, KRTAP1-3,
PTPRH, KLHL29, DUSP10, TMEFF2, GMPR, NKX2-5, DDX52, RHOBTB1, GALNT12, CDK18, PTGER4, ATL3, TMTC4, SLC6A13, SFRP1, MMAB, ABTB3, AKR1C2, SENP6, ISG20, QTMAN, COL27A1, TRPC4, PDE8B, RNASEH2B,
STC1, CD109, OSR2, ZNF800, ACOX3, ANXA10, ING3, TMCC3, NEK3, DNAJC12, GBP1, MYO5B, RTKN, LY96, BNC2, SH3BP5, JAG1, BROX, ZNF804A, SARDH, IL1R1, NOXO1, KLHL31, YY2, SERPINB2,
RIT1, MET, LAMA3, SOX7, RARA, AHR, GPD2, IFIT1, EFHC2, FBXO32, L3MBTL2, LIPH, PITHD1, SNAP25, CASP1, NAMPT, NEDD9, FLRT2, F2R, CDYL2, AQP1, FZD1

Study: PMC2813300
